Phenotype: Optic atrophy
Organism: Homo sapiens
Source: Human Phenotype Ontology gene annotations (part 2 of 3)
Atrophy of the optic nerve. Optic atrophy results from the death of the retinal ganglion cell axons that comprise the optic nerve and manifesting as a pale optic nerve on fundoscopy.
Identifier: HP:0000648
Synonyms: Optic nerve atrophy; Optic-nerve degeneration
Parent terms: is a Abnormal optic disc morphology
Child terms with annotated genes: Optic atrophy from cranial nerve compression (4)

Genes with this phenotype in their diseases, continued:
- HLA-DRB1: Giant cell arteritis (ORPHA:397, occasional)
- HMBS (hydroxymethylbilane synthase): LEUKOENCEPHALOPATHY, PORPHYRIA-RELATED (OMIM:620711, 2/2)
- HSD17B10: HSD10 disease, infantile type (ORPHA:391428, occasional); HSD10 mitochondrial disease (OMIM:300438)
- HSPG2: 1p36 deletion syndrome (ORPHA:1606, occasional)
- HUWE1: intellectual developmental disorder, X-linked, syndromic, Turner type (OMIM:309590)
- IARS2 (isoleucyl-tRNA synthetase 2, mitochondrial): Leigh syndrome (ORPHA:506, frequent)
- IBA57: hereditary spastic paraplegia 74 (OMIM:616451); Autosomal recessive spastic paraplegia type 74 (ORPHA:468661, occasional); Multiple mitochondrial dysfunctions syndrome type 3 (ORPHA:363424, occasional); 1 more
- IDH3A: Retinitis pigmentosa (ORPHA:791, very frequent)
- IDH3B: Retinitis pigmentosa (ORPHA:791, very frequent)
- IER3IP1: microcephaly, epilepsy, and diabetes syndrome 1 (OMIM:614231, occasional)
- IFT140: Retinitis pigmentosa (ORPHA:791, very frequent); Cranioectodermal dysplasia 5 (OMIM:621180, 3/4)
- IFT172: Retinitis pigmentosa (ORPHA:791, very frequent)
- IFT43: Retinitis pigmentosa (ORPHA:791, very frequent)
- IFT88: Retinitis pigmentosa (ORPHA:791, very frequent)
- IKBKG: incontinentia pigmenti (OMIM:308300)
- IMPDH1: Retinitis pigmentosa (ORPHA:791, very frequent)
- IMPG1: Retinitis pigmentosa (ORPHA:791, very frequent)
- IMPG2: Retinitis pigmentosa (ORPHA:791, very frequent)
- INTS11: neurodevelopmental disorder with motor and language delay, ocular defects, and brain abnormalities (OMIM:620428, 5/5)
- INTS8: neurodevelopmental disorder with cerebellar hypoplasia and spasticity (OMIM:618572, 2/3)
- ISCA2: multiple mitochondrial dysfunctions syndrome 4 (OMIM:616370, 6/6); Multiple mitochondrial dysfunctions syndrome type 4 (ORPHA:457406, very frequent)
- JMJD1C: 22q11.2 deletion syndrome (ORPHA:567, occasional)
- KAT6A: KAT6-related intellectual disability-craniofacial anomalies-cardiac defects syndrome (ORPHA:457193, occasional); autosomal dominant intellectual disability-craniofacial anomalies-cardiac defects syndrome (OMIM:616268, 1/2)
- KCNA2: Non-specific early-onset epileptic encephalopathy (ORPHA:442835, very rare)
- KCNAB2: 1p36 deletion syndrome (ORPHA:1606, occasional)
- KCNB1: Non-specific early-onset epileptic encephalopathy (ORPHA:442835, very rare)
- KCNC2: Non-specific early-onset epileptic encephalopathy (ORPHA:442835, very rare)
- KCNC3: Spinocerebellar ataxia type 13 (ORPHA:98768, occasional); spinocerebellar ataxia type 13 (OMIM:605259)
- KCNH5: Non-specific early-onset epileptic encephalopathy (ORPHA:442835, very rare)
- KCTD7 (potassium channel tetramerization domain containing 7): progressive myoclonic epilepsy type 3 (OMIM:611726, 1/2); Progressive myoclonic epilepsy type 3 (ORPHA:263516, occasional)
- KIAA1549: Retinitis pigmentosa (ORPHA:791, very frequent)
- KIF11: Microcephaly-chorioretinopathy-lymphedema syndrome (ORPHA:2526, occasional); microcephaly with or without chorioretinopathy, lymphedema, or impaired intellectual development (OMIM:152950, occasional)
- KIF1A: intellectual disability, autosomal dominant 9 (OMIM:614255, 9/14)
- KIF7: acrocallosal syndrome (OMIM:200990, occasional)
- KIZ (kizuna centrosomal protein): Retinitis pigmentosa (ORPHA:791, very frequent)
- KLC2: Spastic paraplegia-optic atrophy-neuropathy syndrome (ORPHA:320406, very frequent); spastic paraplegia, optic atropy, and neuropathy (OMIM:609541, 21/22)
- KLHL7: Retinitis pigmentosa (ORPHA:791, very frequent)
- KNSTRN: Roifman-Chitayat Syndrome (OMIM:613328)
- KRAS: Cardiofaciocutaneous syndrome (ORPHA:1340, occasional)
- L2HGDH: L-2-hydroxyglutaric aciduria (OMIM:236792)
- LAMB1: cobblestone lissencephaly without muscular or ocular involvement (OMIM:615191, 2/4); Cobblestone lissencephaly without muscular or ocular involvement (ORPHA:352682, frequent)
- LARGE1: Muscle-eye-brain disease (ORPHA:588, very frequent); muscular dystrophy-dystroglycanopathy (congenital with brain and eye anomalies), type A1 (OMIM:236670, 1/2); Walker-Warburg syndrome (ORPHA:899, very frequent); 1 more
- LETM1: Wolf-Hirschhorn syndrome (ORPHA:280, frequent); neurodegeneration, childhood-onset, with multisystem involvement due to mitochondrial dysfunction (OMIM:620089, 5/6)
- LRAT: Retinitis pigmentosa (ORPHA:791, very frequent)
- LRP4: Sclerosteosis (ORPHA:3152, occasional)
- LRP5: Osteosclerosis-developmental delay-craniosynostosis syndrome (ORPHA:178377, occasional)
- LRRC8C: telangiectasia, impaired intellectual development, microcephaly, metaphyseal dysplasia, eye abnormalities, and short stature (OMIM:621056, 2/2)
- LUZP1: 1p36 deletion syndrome (ORPHA:1606, occasional)
- LZTR1: Noonan syndrome 2 (OMIM:605275, 1/7)
- MAG: hereditary spastic paraplegia 75 (OMIM:616680)
- MAK: Retinitis pigmentosa (ORPHA:791, very frequent)
- MAP2K1: Cardiofaciocutaneous syndrome (ORPHA:1340, occasional)
- MAP2K2: Cardiofaciocutaneous syndrome (ORPHA:1340, occasional)
- MCAT: optic atrophy 15 (OMIM:620583, 3/3)
- MCOLN1: mucolipidosis type IV (OMIM:252650)
- MDGA2: Non-specific early-onset epileptic encephalopathy (ORPHA:442835, very rare)
- MECR: Optic Atrophy 16 (OMIM:620629, 2/2); dystonia, childhood-onset, with optic atrophy and basal ganglia abnormalities (OMIM:617282, 5/7); MEPAN syndrome (ORPHA:508093, frequent)
- MERTK (MER proto-oncogene, tyrosine kinase): Retinitis pigmentosa (ORPHA:791, very frequent)
- MFF: MFF-related encephalopathy due to mitochondrial and peroxisomal fission defect (ORPHA:485421, frequent); encephalopathy due to defective mitochondrial and peroxisomal fission 2 (OMIM:617086)
- MFN2 (mitofusin 2): neuropathy, hereditary motor and sensory, type 6A (OMIM:601152, 10/10); Charcot-Marie-Tooth disease type 2A2 (OMIM:609260, occasional); Charcot-Marie-Tooth disease, axonal, autosomal recessive, type 2a2b; (OMIM:617087); 1 more
- MFSD8: neuronal ceroid lipofuscinosis 7 (OMIM:610951)
- MGP: Keutel syndrome (ORPHA:85202, occasional)
- MICOS13: combined oxidative phosphorylation deficiency 37 (OMIM:618329, 3/3)
- MICU1: Proximal myopathy with extrapyramidal signs (ORPHA:401768, occasional); proximal myopathy with extrapyramidal signs (OMIM:615673, 1/15)
- MID2: intellectual developmental disorder, X-linked 101 (OMIM:300928, 1/6)
- MINPP1: pontocerebellar hypoplasia, type 16 (OMIM:619527, 4/8)
- MKS1: Meckel syndrome (ORPHA:564, frequent)
- MMACHC: Methylmalonic acidemia with homocystinuria, type cblC (ORPHA:79282, frequent)
- MMP23B: 1p36 deletion syndrome (ORPHA:1606, occasional)
- MMUT: Vitamin B12-unresponsive methylmalonic acidemia type mut- (ORPHA:79312, occasional); Vitamin B12-unresponsive methylmalonic acidemia type mut0 (ORPHA:289916, occasional)
- MOGS: MOGS-CDG (ORPHA:79330, occasional); MOGS-congenital disorder of glycosylation (OMIM:606056)
- MPDU1: MPDU1-CDG (ORPHA:79323, occasional); MPDU1-congenital disorder of glycosylation (OMIM:609180)
- MPDZ: hydrocephalus, nonsyndromic, autosomal recessive 2 (OMIM:615219, very rare)
- MPLKIP (M-phase specific PLK1 interacting protein): trichothiodystrophy 4, nonphotosensitive (OMIM:234050, occasional)
- MRPS34: combined oxidative phosphorylation deficiency 32 (OMIM:617664, 1/5)
- MT-ATP6: Mitochondrial DNA-associated Leigh syndrome (ORPHA:255210, occasional); Leber hereditary optic neuropathy (ORPHA:104, frequent); Leber hereditary optic neuropathy (OMIM:535000); 3 more
- MT-ATP8 (mitochondrially encoded ATP synthase 8): Isolated ATP synthase deficiency (ORPHA:254913, occasional)
- MT-CO1: Leber hereditary optic neuropathy (ORPHA:104, frequent); MELAS (ORPHA:550, occasional)
- MT-CO2: MELAS (ORPHA:550, occasional)
- MT-CO3: Leber hereditary optic neuropathy (ORPHA:104, frequent); Leber hereditary optic neuropathy (OMIM:535000); MELAS (ORPHA:550, occasional)
- MT-CYB: Leber hereditary optic neuropathy (ORPHA:104, frequent); Leber hereditary optic neuropathy (OMIM:535000); Histiocytoid cardiomyopathy (ORPHA:137675, very rare)
- MT-ND1: Mitochondrial DNA-associated Leigh syndrome (ORPHA:255210, occasional); Leber hereditary optic neuropathy (ORPHA:104, frequent); Leber hereditary optic neuropathy (OMIM:535000); 1 more
- MT-ND2: Mitochondrial DNA-associated Leigh syndrome (ORPHA:255210, occasional); Leber hereditary optic neuropathy (ORPHA:104, frequent); Leber hereditary optic neuropathy (OMIM:535000)
- MT-ND3: Mitochondrial DNA-associated Leigh syndrome (ORPHA:255210, occasional)
- MT-ND4: Mitochondrial DNA-associated Leigh syndrome (ORPHA:255210, occasional); Leber hereditary optic neuropathy (ORPHA:104, frequent); Leber hereditary optic neuropathy (OMIM:535000); 1 more
- MT-ND4L: Leber hereditary optic neuropathy (ORPHA:104, frequent); Leber hereditary optic neuropathy (OMIM:535000)
- MT-ND5: Mitochondrial DNA-associated Leigh syndrome (ORPHA:255210, occasional); Leber hereditary optic neuropathy (ORPHA:104, frequent); Leber hereditary optic neuropathy (OMIM:535000); 2 more
- MT-ND6: Mitochondrial DNA-associated Leigh syndrome (ORPHA:255210, occasional); Leber hereditary optic neuropathy (ORPHA:104, frequent); Leber hereditary optic neuropathy (OMIM:535000); 1 more
- MT-RNR1: MERRF (ORPHA:551, frequent)
- MT-TF: MERRF (ORPHA:551, frequent); MELAS (ORPHA:550, occasional)
- MT-TH: MERRF (ORPHA:551, frequent); MELAS (ORPHA:550, occasional)
- MT-TK: Mitochondrial DNA-associated Leigh syndrome (ORPHA:255210, occasional); MERRF (ORPHA:551, frequent)
- MT-TL1 (mitochondrially encoded tRNA leucine 1 (UUA/G)): Mitochondrial DNA-associated Leigh syndrome (ORPHA:255210, occasional); MERRF (ORPHA:551, frequent); MELAS (ORPHA:550, occasional)
- MT-TN: mitochondrial complex IV deficiency, nuclear type 1 (OMIM:220110, 2/2)
- MT-TP: MERRF (ORPHA:551, frequent)
- MT-TQ: MERRF (ORPHA:551, frequent); MELAS (ORPHA:550, occasional)
- MT-TS1: MERRF (ORPHA:551, frequent); MELAS (ORPHA:550, occasional); mitochondrial complex IV deficiency, nuclear type 1 (OMIM:220110, 2/2)
- MT-TS2 (mitochondrially encoded tRNA serine 2 (AGU/C)): MERRF (ORPHA:551, frequent); MELAS (ORPHA:550, occasional)
- MT-TV: Mitochondrial DNA-associated Leigh syndrome (ORPHA:255210, occasional)
- MT-TW: Mitochondrial DNA-associated Leigh syndrome (ORPHA:255210, occasional); MELAS (ORPHA:550, occasional)
- MTFMT: nuclear type mitochondrial complex I deficiency 27 (OMIM:618248, 1/2); combined oxidative phosphorylation defect type 15 (OMIM:614947, 1/3)
- MTHFR: Homocystinuria due to methylene tetrahydrofolate reductase deficiency (ORPHA:395, very rare)
- MTO1: Mitochondrial hypertrophic cardiomyopathy with lactic acidosis due to MTO1 deficiency (ORPHA:314637, frequent); mitochondrial hypertrophic cardiomyopathy with lactic acidosis due to MTO1 deficiency (OMIM:614702, 1/3)
- MTOR: Hemimegalencephaly (ORPHA:99802, occasional)
- MTPAP: Autosomal recessive spastic ataxia-optic atrophy-dysarthria syndrome (ORPHA:254343, very frequent); spastic ataxia 4 (OMIM:613672, 4/4)
- MTRFR: hereditary spastic paraplegia 55 (OMIM:615035, 1/1); Autosomal recessive spastic paraplegia type 55 (ORPHA:320375, frequent); Combined oxidative phosphorylation defect type 7 (ORPHA:254930, very frequent); 1 more
- MTSS2: intellectual developmental disorder with ocular anomalies and distinctive facial features (OMIM:620086, 1/5)
- MYO5A (myosin VA): Neuroectodermal melanolysosomal disease (ORPHA:33445, occasional)
- NADK2: progressive encephalopathy with leukodystrophy due to DECR deficiency (OMIM:616034, 1/1)
- NAGA: alpha-N-acetylgalactosaminidase deficiency type 1 (OMIM:609241); Alpha-N-acetylgalactosaminidase deficiency type 1 (ORPHA:79279, frequent)
- NALCN: hypotonia, infantile, with psychomotor retardation and characteristic facies 1 (OMIM:615419, 2/2)
- NARS2 (asparaginyl-tRNA synthetase 2, mitochondrial): combined oxidative phosphorylation defect type 24 (OMIM:616239)
- NBAS: short stature-optic atrophy-Pelger-Huët anomaly syndrome (OMIM:614800, 34/34)
- NDP: Norrie disease (OMIM:310600); Norrie disease (ORPHA:649, occasional)
- NDUFA11: mitochondrial complex I deficiency, nuclear type 14 (OMIM:618236, 1/7)
- NDUFA13: mitochondrial complex I deficiency, nuclear type 28 (OMIM:618249, 2/2)
- NDUFA6: mitochondrial complex I deficiency, nuclear type 33 (OMIM:618253, 2/4)
- NDUFAF2: mitochondrial complex I deficiency, nuclear type 10 (OMIM:618233, 1/1)
- NDUFAF4: mitochondrial complex I deficiency, nuclear type 15 (OMIM:618237)
- NDUFAF5 (NADH:ubiquinone oxidoreductase complex assembly factor 5): mitochondrial complex I deficiency, nuclear type 16 (OMIM:618238, very rare)
- NDUFAF8: mitochondrial complex I deficiency, nuclear type 34 (OMIM:618776)
- NDUFS1 (NADH:ubiquinone oxidoreductase core subunit S1): mitochondrial complex I deficiency, nuclear type 5 (OMIM:618226, 1/3)
- NDUFS2: Leber hereditary optic neuropathy (ORPHA:104, frequent); mitochondrial complex I deficiency, nuclear type 6 (OMIM:618228, 1/6); Leber Hereditary Optic Neuropathy, Autosomal Recessive  2 (OMIM:620569, 3/3)
- NDUFV2: mitochondrial complex I deficiency, nuclear type 7 (OMIM:618229)
- NECAP1: Non-specific early-onset epileptic encephalopathy (ORPHA:442835, very rare)
- NEK2 (NIMA related kinase 2): Retinitis pigmentosa (ORPHA:791, very frequent)
- NELFA: Wolf-Hirschhorn syndrome (ORPHA:280, frequent)
- NEU1: Juvenile sialidosis type 2 (ORPHA:93399, occasional); Congenital sialidosis type 2 (ORPHA:93400, occasional)
- NFIX: Marshall-Smith syndrome (ORPHA:561, occasional)
- NFU1: hereditary spastic paraplegia 93 (OMIM:620938, 1/8)
- NGLY1: Alacrimia-choreoathetosis-liver dysfunction syndrome (ORPHA:404454, very rare)
- NIPBL: Cornelia de Lange syndrome 1 (OMIM:122470)
- NLRP3: Muckle-Wells syndrome (ORPHA:575, occasional)
- NMNAT1: Leber congenital amaurosis 9 (OMIM:608553)
- NOTCH2NLC: Neuronal intranuclear inclusion disease (ORPHA:2289, occasional)
- NR2E3: Retinitis pigmentosa (ORPHA:791, very frequent)
- NR2F1: Optic atrophy-intellectual disability syndrome (ORPHA:401777, frequent); Bosch-Boonstra-Schaaf optic atrophy syndrome (OMIM:615722, 15/20)
- NRCAM: neurodevelopmental disorder with neuromuscular and skeletal abnormalities (OMIM:619833, 1/8)
- NRL (neural retina leucine zipper): Retinitis pigmentosa (ORPHA:791, very frequent)
- NSD2: Wolf-Hirschhorn syndrome (ORPHA:280, frequent)
- NT5C2: Autosomal recessive spastic paraplegia type 45 (ORPHA:320396, occasional); hereditary spastic paraplegia 45 (OMIM:613162, 1/10)
- NTRK2: Non-specific early-onset epileptic encephalopathy (ORPHA:442835, very rare); developmental and epileptic encephalopathy, 58 (OMIM:617830, 2/4)
- NUP54: Familial infantile bilateral striatal necrosis (ORPHA:225154, frequent)
- NUP62: Familial infantile bilateral striatal necrosis (ORPHA:225154, frequent); familial infantile bilateral striatal necrosis (OMIM:271930)
- NUS1: Non-specific early-onset epileptic encephalopathy (ORPHA:442835, very rare)
- OFD1: Retinitis pigmentosa (ORPHA:791, very frequent)
- OPA1: Autosomal dominant optic atrophy, classic form (ORPHA:98673, very frequent); autosomal dominant optic atrophy, classic form (OMIM:165500); Behr syndrome (OMIM:210000, 6/6); 3 more
- OPA3: optic atrophy 3 (OMIM:165300, 24/24); 3-methylglutaconic aciduria type 3 (OMIM:258501, 10/10); Autosomal dominant optic atrophy and cataract (ORPHA:67036, very frequent)
- OSTM1: autosomal recessive osteopetrosis 5 (OMIM:259720, 2/4)
- P4HA2: Giant cell arteritis (ORPHA:397, occasional)
- PACS2: Non-specific early-onset epileptic encephalopathy (ORPHA:442835, very rare)
- PANK2: pantothenate kinase-associated neurodegeneration (OMIM:234200, 3/80); Atypical pantothenate kinase-associated neurodegeneration (ORPHA:216873, very rare)
- PARS2: Non-specific early-onset epileptic encephalopathy (ORPHA:442835, very rare); developmental and epileptic encephalopathy, 75 (OMIM:618437)
- PAX6: Foveal hypoplasia-presenile cataract syndrome (ORPHA:2253, very frequent)
- PCARE: Retinitis pigmentosa (ORPHA:791, very frequent)
- PCK1: phosphoenolpyruvate carboxykinase deficiency, cytosolic (OMIM:261680)
- PCLO: pontocerebellar hypoplasia type 3 (OMIM:608027, 1/4)
- PCYT2: spastic paraplegia 82, autosomal recessive (OMIM:618770, 1/4)
- PDE6A: Retinitis pigmentosa (ORPHA:791, very frequent)
- PDE6B: Retinitis pigmentosa (ORPHA:791, very frequent)
- PDE6G: Retinitis pigmentosa (ORPHA:791, very frequent)
- PDHX: pyruvate dehydrogenase E3-binding protein deficiency (OMIM:245349)
- PDPN: 1p36 deletion syndrome (ORPHA:1606, occasional)
- PDSS1: deafness-encephaloneuropathy-obesity-valvulopathy syndrome (OMIM:614651, 2/2)
- PDXK: neuropathy, hereditary motor and sensory, type VIc, with optic atrophy (OMIM:618511, 5/5)
- PEX1: peroxisome biogenesis disorder 1B (OMIM:601539); Infantile Refsum disease (ORPHA:772, occasional); Neonatal adrenoleukodystrophy (ORPHA:44, very frequent); 1 more
- PEX10 (peroxisomal biogenesis factor 10): Infantile Refsum disease (ORPHA:772, occasional); Neonatal adrenoleukodystrophy (ORPHA:44, very frequent); Zellweger syndrome (ORPHA:912, frequent)
- PEX11B: Infantile Refsum disease (ORPHA:772, occasional); Neonatal adrenoleukodystrophy (ORPHA:44, very frequent); Zellweger syndrome (ORPHA:912, frequent)
- PEX12: Infantile Refsum disease (ORPHA:772, occasional); Neonatal adrenoleukodystrophy (ORPHA:44, very frequent); Zellweger syndrome (ORPHA:912, frequent)
- PEX13: Infantile Refsum disease (ORPHA:772, occasional); Neonatal adrenoleukodystrophy (ORPHA:44, very frequent); Zellweger syndrome (ORPHA:912, frequent)
- PEX14: Infantile Refsum disease (ORPHA:772, occasional); Neonatal adrenoleukodystrophy (ORPHA:44, very frequent); Zellweger syndrome (ORPHA:912, frequent)
- PEX16: Infantile Refsum disease (ORPHA:772, occasional); peroxisome biogenesis disorder 8B (OMIM:614877, 1/4); Neonatal adrenoleukodystrophy (ORPHA:44, very frequent); 1 more
- PEX19: Infantile Refsum disease (ORPHA:772, occasional); Neonatal adrenoleukodystrophy (ORPHA:44, very frequent); Zellweger syndrome (ORPHA:912, frequent)
- PEX2: Infantile Refsum disease (ORPHA:772, occasional); peroxisome biogenesis disorder 5A (Zellweger) (OMIM:614866, 1/4); Neonatal adrenoleukodystrophy (ORPHA:44, very frequent); 1 more
- PEX26: Infantile Refsum disease (ORPHA:772, occasional); Neonatal adrenoleukodystrophy (ORPHA:44, very frequent); Zellweger syndrome (ORPHA:912, frequent)
- PEX3: Infantile Refsum disease (ORPHA:772, occasional); Neonatal adrenoleukodystrophy (ORPHA:44, very frequent); Zellweger syndrome (ORPHA:912, frequent)
- PEX5: Infantile Refsum disease (ORPHA:772, occasional); Neonatal adrenoleukodystrophy (ORPHA:44, very frequent); Zellweger syndrome (ORPHA:912, frequent)
- PEX6: Infantile Refsum disease (ORPHA:772, occasional); Autosomal recessive spinocerebellar ataxia-blindness-deafness syndrome (ORPHA:95433, frequent); peroxisome biogenesis disorder 4B (OMIM:614863); 2 more
- PI4KA: Gastrointestinal Defects and Immunodeficiency Syndrome 2 (OMIM:619708, 1/6)
- PIEZO2: Arthrogryposis-oculomotor limitation-electroretinal anomalies syndrome (ORPHA:1154, frequent)
- PIGB: acrofrontofacionasal dysostosis 1 (OMIM:201180, occasional)
- PIGG: Wolf-Hirschhorn syndrome (ORPHA:280, frequent)
- PIGU (phosphatidylinositol glycan anchor biosynthesis class U): glycosylphosphatidylinositol biosynthesis defect 21 (OMIM:618590, 1/5)
- PIK3CA: Hemimegalencephaly (ORPHA:99802, occasional); Megalencephaly-capillary malformation-polymicrogyria syndrome (ORPHA:60040, occasional)
- PIK3CD: Roifman-Chitayat Syndrome (OMIM:613328)
- PLA2G6: neurodegeneration with brain iron accumulation 2B (OMIM:610217); PLA2G6-related neurodegeneration, infantile-onset (ORPHA:35069, frequent); neurodegeneration with brain iron accumulation 2A (OMIM:256600, 4/6)
- PLAA: PLAA-associated neurodevelopmental disorder (ORPHA:521426, frequent); neurodevelopmental disorder with progressive microcephaly, spasticity, and brain anomalies (OMIM:617527, 4/4)
- PLK4: microcephaly and chorioretinopathy 2 (OMIM:616171, occasional); Autosomal recessive chorioretinopathy-microcephaly syndrome (ORPHA:2518, frequent)
- PLP1 (proteolipid protein 1): Spastic paraplegia type 2 (ORPHA:99015, frequent); Null syndrome (ORPHA:280234, occasional); Pelizaeus-Merzbacher spectrum disorder (OMIM:312080, 1/1); 1 more
- PMPCB: multiple mitochondrial dysfunctions syndrome 6 (OMIM:617954, 1/5)
- PNPLA6: Cerebellar ataxia-hypogonadism syndrome (ORPHA:1173, very frequent)
- POGZ: intellectual disability-microcephaly-strabismus-behavioral abnormalities syndrome (OMIM:616364, 7/17); White-Sutton syndrome (ORPHA:468678, very rare)
- POLG: progressive external ophthalmoplegia with mitochondrial DNA deletions, autosomal recessive 1 (OMIM:258450, occasional); Spinocerebellar ataxia with epilepsy (ORPHA:254881, frequent); Autosomal recessive progressive external ophthalmoplegia (ORPHA:254886, occasional)
- POLG2: mitochondrial dna depletion syndrome 16B (neuroophthalmic type) (OMIM:619425, 1/1)
- POLR1A: leukodystrophy, hypomyelinating, 27 (OMIM:620675, 2/4)
- POLR3A: Tremor-ataxia-central hypomyelination syndrome (ORPHA:447896, occasional); Wiedemann-Rautenstrauch syndrome (ORPHA:3455, occasional); leukodystrophy, hypomyelinating, 7, with or without oligodontia and/or hypogonadotropic hypogonadism (OMIM:607694, 4/19)
- POLR3B: leukodystrophy, hypomyelinating, 8, with or without oligodontia and/or hypogonadotropic hypogonadism (OMIM:614381, 1/1); leukodystrophy, hypomyelinating, 7, with or without oligodontia and/or hypogonadotropic hypogonadism (OMIM:607694, 4/19)
